NOS1AP
Homo sapiens, miEAA, miRTarBase mature

microRNAs (40):
- hsa-miR-6734-5p
- hsa-miR-3184-5p
- hsa-miR-4688
- hsa-miR-6738-5p
- hsa-miR-708-5p
- hsa-miR-1197
- hsa-miR-6730-3p
- hsa-miR-3622a-3p
- hsa-miR-5697
- hsa-miR-6888-5p
- hsa-miR-329-3p
- hsa-miR-513b-5p
- hsa-miR-320a-3p
- hsa-miR-6825-5p
- hsa-miR-3689d
- hsa-miR-4457
- hsa-miR-3622b-3p
- hsa-miR-888-3p
- hsa-miR-6509-3p
- hsa-miR-138-2-3p
- hsa-miR-3151-3p
- hsa-miR-7854-3p
- hsa-miR-4710
- hsa-miR-7977
- hsa-miR-362-3p
- hsa-miR-3692-3p
- hsa-miR-4436b-5p
- hsa-miR-181a-2-3p
- hsa-miR-6851-5p
- hsa-miR-3160-3p
- hsa-miR-125b-2-3p
- hsa-miR-8485
- hsa-miR-1914-3p
- hsa-miR-6768-5p
- hsa-miR-6799-5p
- hsa-miR-28-5p
- hsa-miR-3139
- hsa-miR-5194
- hsa-miR-423-5p
- hsa-miR-6743-5p
